Organism: Homo sapiens
Source: ChEA3 tissue library, lung
Content: genes co-expressed with the factor in samples of this tissue

Co-expressed genes (300):
GJB3, ANXA8, CXCR6, SIRPG, ITM2A, LAMC2, ANXA8L1, LAMA3, PDCD1, FBXO2, TIGIT, SFN, LAG3, CD2, SOX15, PRICKLE1, ASB2, CD96, RP11-75L1.2, FGD3, TRAT1, BATF, CD200R1, HERPUD2, GIMAP4,
TRBC2, ITGAE, LCP1, PTPN7, ARAP2, LAMB3, CD27, DENND1C, THEMIS, TRAC, BTN3A3, PTPN22, ARF6, PEAR1, CTLA4, RGS1, CBLB, PPM1M, CD3E, COL17A1, CCR5, EPHA1, GPR174, ARHGEF3, SEC14L2,
RP11-693N9.2, RAB27A, TTC24, PTPRC, NELL2, APOBEC3H, LCK, RP11-736N17.9, TMEM139, PORCN, SH2D1A, PPP2R5C, CLEC2D, GPR25, DEF6, P2RY10, ARRDC1, RAC2, GPR171, STK17B, CD8A, RASAL3, BTN3A1, SIT1, GZMA,
CXCL13, PRKCH, CCSER2, TOMM20P2, SUN2, GIMAP7, ALS2CL, NTF4, MAL, SP140, MVB12B, AFAP1L2, CD8B, ALDH1A3, RBL2, UBASH3A, APOBEC3G, FASLG, SPOCK2, TMC6, KLK5, CD5, B3GNT2, PIK3IP1, PTK2B,
TRAV17, PNRC2, ABCD2, GOLPH3, SKAP1, ARHGAP30, CORO1A, CD3D, GPR78, PRKD2, CTC-303L1.1, CLECL1, PTGES3P2, GSTK1, PSTPIP1, TERT, MAP4K1, GIMAP6, CLTB, SLA, ARPC2, BNC1, PRDM1, PTGER4, GRAMD2A,
JAKMIP1, SARAF, KLK8, EMB, KLK7, NFATC2, PTPN6, CXCR3, LRRC8C, ARB2BP, RPS6KA1, ARHGEF6, OR10A3, PTPRCAP, GPRC5A, KIR2DL4, TRAV4, EVI2A, CRTAM, EEIG1, TSPAN14, MAT2B, GZMB, TNFRSF9, CD3G,
RESF1, TRAV19, IFNG, FYN, S100A14, PYHIN1, APOBEC3C, GU182352.1, RASGRP1, IL9R, TRAV1-2, PVRIG, TAP1, DENND2D, IL2RB, TXNIP, TRAF3IP3, CLSTN3, PLCXD2, TRGV10, MAB21L4, CTC-432M15.3, TRBV13, SEPTIN1, GREP1,
TRAV12-1, TBC1D10C, TRAV16, TINAGL1, PPP1R13L, RASSF5, NDFIP2, GIMAP5, APOL3, GBP5, GNGT2, KLRC4-KLRK1, SLC44A2, LILRP2, KLK6, PLEKHF1, TRBC1, ZFP36L2, SH2D3C, TRIM21, CYTIP, ADGRG5, APBB1IP, TMEM109, TOX,
PPP1R16B, SELPLG, PRKCQ, TAPBP, JAML, C22orf23, LRRFIP1, ARHGDIB, CALHM2, SARDH, STK17A, KRT86, TRBV9, SRMS, CAMK4, JPH2, ICOS, MGAT4A, INPP5D, IKZF3, IRF2, KLRK1, ABI3, ARHGAP45, CELF2,
CLIC5, HMGB3P32, IFI16, EPS8L1, WNT7A, ITGAL, ARTN, TRBV7-6, CDKN1B, RAP1A, TRGC2, CD6, TRBV29-1, IL16, LEPROTL1, AC104650.1, SASH3, ARHGAP9, GJB5, IKZF1, S100A2, UBC, RHOH, GZMK, BAK1,
KLRC4, ZNF683, LINC02694, PIK3R1, RASSF1, ELF1, EOMES, SHFL, LAPTM5, PREP, CDC42SE2, PARP8, S100A10, ARHGAP15, SAMD9, TRBV7-9, SH2D2A, EVI2B, GSDMD, ARHGEF1, OTULINL, VGLL1, RAB19, FGFBP1, KLK9,
TRAV12-2, ACAP1, CCL4L2, ZAP70, NLRP6, CDC42, GZMH, RORA, RCSD1, RCAN3, CNOT8, IL2RG, JAK3, TANK, DUSP7, AC087762.1, RAP2CP1, PLCH2, CST5, SPATA13, SH3KBP1, HNRNPA1P70, TRAV9-2, STAT5A, CCDC69

Transcription factor: ZBED2 (zinc finger BED-type containing 2)
